Organism: Drosophila melanogaster
Source: Gene Ontology annotations
Aspect: biological process
Evidence codes: IPI physical interaction; ISS sequence or structural similarity

Genes annotated directly (1):
- CG13850 (uncharacterized protein): involved in, IPI with angel PMID:36180430; ISS

Further genes annotated to more specific terms (2):
angel MTPAP

GO term: mitochondrial mRNA processing
Steps involved in processing precursor RNAs arising from transcription of operons in the mitochondrial genome into mature mRNAs.
Identifier: GO:0090615
Parent terms: is a mitochondrial RNA metabolic process; is a mitochondrial RNA processing; is a mRNA processing
Child terms with annotated genes: mitochondrial mRNA 3'-end processing (2)
